Organism: Macaca mulatta
Source: Gene Ontology annotations
Aspect: biological process
Evidence codes: IEA electronic annotation

Genes annotated directly (2):
- GPR88 (G protein-coupled receptor 88): involved in, IEA
- EN1 (engrailed homeobox 1): involved in, IEA

GO term: motor learning
Any process in which an organism acquires a novel neuromuscular action or movement as the result of experience.
Identifier: GO:0061743
Parent terms: is a learning
